Organism: Pristionchus pacificus
Source: WormBase anatomy annotations

Genes expressed here (2):
- Ppa-unc-86: WBPaper00057228
- Ppa-unc-3: WBPaper00057228

Further genes annotated to more specific terms (5):
Ppa-tph-1, Ppa-hsd-2, Ppa-nas-6, Ppa-egl-4, Ppa-sul-2

Structure: neuron
Major cell type of nervous tissue, specialized for transmission of information in the form of patterns of impulses.
Identifier: WBbt:0003679
Parent terms: is a Cell; part of nervous system
Child terms with annotated genes: lateral ganglion right neuron (1); lateral ganglion left neuron (1); pharyngeal neuron (2); sensory neuron (1); head neuron (2); somatic neuron (1); ciliated neuron (2); CAN (1); serotonergic neuron (1)
